selenocysteine incorporation
Drosophila melanogaster, Gene Ontology annotations

The incorporation of selenocysteine into a peptide; uses a special tRNA that recognizes the UGA codon as selenocysteine, rather than as a termination codon. Selenocysteine is synthesized from serine before its incorporation; it is not a posttranslational modification of peptidyl-cysteine.

Identifier: GO:0001514
Parent terms: is a translational readthrough
Aspect: biological process
Evidence codes: IBA biological aspect of ancestor; IDA direct assay; IMP mutant phenotype

Genes annotated directly (3):
- eEFSec (eukaryotic translation elongation factor, selenocysteine-specific): involved in, IMP PMID:14978508; IMP PMID:18772345; IBA
- Sbp2 (SECIS-binding protein 2): involved in, IDA PMID:19223320
- SecS (Sec synthetase): involved in, IBA

Shown not to apply (1):
- GAPsec (GTPase activating protein, SECIS-dependent read-through): involved in, IDA PMID:18772345
